Organism: Homo sapiens
Source: ChEA3 tissue library, colon
Content: genes co-expressed with the factor in samples of this tissue

Co-expressed genes (300):
U82695.5, SLC25A3P1, PAGE2, PNMA5, CT45A3, SIAH1P1, CT45A6, MAGEB16, CTAG1B, DAZL, CT45A1, RP11-382F24.1, VCX3A, VCX2, TRIM53CP, FMR1NB, CT45A10, CTAG1A, PAGE5, VCX, TRIM43B, CT45A5, EZHIP, H2AB3, GAGE12J,
TEX13D, TUBA3E, RP11-402P6.12, CT45A9, DPPA5, MAGEA8, RHOXF1, TFDP3, SSX2, PAGE2B, RFPL4B, TSPYL6, SSU72L4, KRT31, GAGE2E, GAGE13, SSU72L2, C6orf15, PRAMEF34P, H3-4, GCNA, CT47A11, TRIM43, CALML5, FTHL17,
MAGEA1, BHLHA9, VCX3B, RP11-510M2.4, FKBP6, CT47A7, RP11-402P6.15, IFNL4, RP11-432M8.13, GAGE12F, GAGE12G, RNF113B, PNLDC1, TEX13C, KRT81, CXorf49, CXorf49B, RBMXL3, H2BC1, RAPSN, CLEC2L, MKRN4P, DPEP3, NEFH, FGF4,
PRAMEF13, SSX4, SSX4B, MPC1L, HOMER2P2, TRIM43CP, PRSS45P, TATDN2P1, RP11-402P6.9, KLK5, PPY2P, SSU72L5, TUBA3C, MBD3L2, MBD3L3, ENTREP2, MEIOB, RP11-31H15.2, RP11-402P6.13, LUZP4, CT47A10, CT47A2, CT47A3, CT47A4, CT47A5,
CT47A8, CT47A9, SPTBN2, FRMD8, XAGE1B, PPP4R3C, TDRD12, HOMER2P1, SSU72L1, TDRD9, SSX1, PRAMEF12, GCK, SSX3, COX8C, RP1-321E8.5, RP11-726G23.10, PRAMEF8, C15orf62, AXIN2, SAGE1, NR5A1, RP11-218E15.1, RP11-432M8.9, KRT85,
SNAI1P1, TUBA3D, KLK7, SSX9P, PRR35, TSPEAR, GRHL3, PLK2, FAM169A, FAM8A2P, PRR23B, MIR1915HG, TDRD1, TGIF2LX, RPTN, MAGEB6, H2AC1, CT45A8, CRISPLD2, RP11-432M8.17, OXR1, PDIA4, TNS3, ELF5, RP13-177J6.3,
H1-1, BMP4, PDGFA, ELK2BP, MSX2, RHOXF2, CETN1, LRP8, CR392000.1, KIF26A, XPC, THEM5, XAGE1A, RIMBP3C, LRRC14B, ZNRF3, SLC25A31, EGFR, CCDC187, KRT86, ENC1, TANC1, E2F6P3, CTB-25J19.1, FZD7,
NOTUM, KRT16, PTPRU, PTX4, NAA11, SYCE1, MINDY2, CD109, DDIT4L, BRF1, VARS2, CT47B1, H1-6, AC015922.5, CALCB, S100A2, TRIM50, CCNB3, OSBPL3, DUX4L27, GAGE1, RP13-77O11.8, SSX15P, DUSP9, AD000091.3,
FDXR, DDX4, KCNB2, FOXK1, DCAF8L1, TXLNA, GTF2I, BAMBI, SLC9A3P2, TYSND1, SMAD7, EDAR, DCAF4L1, NKX2-5, UXS1, EN1, UBE3C, SSX2B, RP11-342M1.7, ANXA1, NUP50, FAM90A7, MAEL, IER3, PRKX,
EEF2, PLXNA1, TKTL1, HSP90AA6P, CYP26C1, PRSS50, MBD3L5, CCT6A, MTA2, KHSRPP1, SLC4A3, BEGAIN, RP11-359E7.3, TRIM53AP, PAGE1, RP11-432M8.8, XXYLT1, PKM, CPOX, IFNL4P1, DCUN1D3, CAB39, COX7B2, BAZ1B, ID2,
ABCA3, TRIM16, CGB5, NYX, CUL1, CASTOR2, STRA8, EPOP, DGCR5, BRDT, AC009502.1, ABCF2, PIWIL2, ALKBH5, DNAH3, EPHA1, C1QL1, MAP6D1, TMIE, PDCL2, ESRRAP1, CTAG2, RP11-598D12.4, RP11-344N17.15, RP11-554D14.4,
TRAF3, YAP1, WIPI2, STOX1, LYRM1, NTSR2, RGS9BP, SOX8, PTK7, AGO1, GNAT3, IGSF9B, RP11-815J4.7, BMP7, RBM15B, PGAM5, KIF7, PPP4R3A, DDX21, BCL7A, BEND3, GPER1, LY6D, MAGEB6B, RP11-709A23.2

Transcription factor: DMRTB1 (DMRT like family B with proline rich C-terminal 1)
